Organism: Xenopus laevis
Source: Alliance of Genome Resources disease annotations
Evidence codes: IEA electronic annotation

Associated genes (1):
- timm8a.L (translocase of inner mitochondrial membrane 8A L homeolog): implicated via orthology, IEA based on TIMM8A (Hsa)

Disease: deafness-dystonia-optic neuronopathy syndrome
A mitochondrial metabolism disease that is characterized by hearing loss that begins early in life, problems with movement, impaired vision, and behavior problems, and has material basis in mutations in the TIMM8A gene resulting in abnormal protein transport within the mitochondria.
Identifier: DOID:0050757
Synonyms: DDP; DDS; deafness (DFN-1) dystonia, mental deficiency and blindness; deafness-dystonia-optic atrophy syndrome; deafness dystonia syndrome; Jensen syndrome
Parent terms: is a cortical deafness; is a intellectual disability; is a dementia; is a syndrome; is a dystonia; is a optic atrophy; is a mitochondrial metabolism disease; is a Deaf-Blind Disorders
